Gene list: excretory canal
Species: Caenorhabditis elegans
Database: WormEnrichr library Anatomy AutoRIF Predicted zscore
Set type: genes predicted for the term from their co-expression with genes already linked to it

Genes (200):
abts-3, ace-2, acy-1, acy-3, aex-3, apl-1, asd-2, atgp-1, B0198.3, bam-2, bar-1, blmp-1, bug-1, C02B10.3, C05D10.4, C11E4.6, C14A4.12, C26D10.6, C34F6.10, camt-1, cdh-1, ceh-18, che-3, clc-8, clip-1,
deb-1, dep-1, dlk-1, dnbp-1, dyc-1, dys-1, eff-1, egl-15, egl-19, egl-30, egl-44, egl-8, ephx-1, eps-8, exc-5, exc-7, F07A11.4, F10G8.8, F13D2.1, F14B8.5, F21C10.7, F26F12.3, F28C1.3, F32B5.7, F35H10.10,
F42C5.9, F43B10.1, F54D1.6, F54E4.3, fdgt-1, feh-1, fln-2, frm-3, frm-7, fut-8, gei-1, gfrl-1, gid-2, gly-6, gsa-1, H11E01.3, hda-4, hif-1, hir-1, hlb-1, hlh-30, hum-4, ifb-1, ifo-1, ifp-1,
inx-1, inx-13, inx-5, itx-1, jac-1, jph-1, K05F1.6, K09A9.6, K09F5.6, kcc-2, kin-2, kin-29, kin-36, klp-3, klp-4, kola-1, lec-3, let-805, lev-10, lim-9, lin-14, lin-18, lin-2, lin-59, ltd-1,
mca-2, mct-4, mig-39, mig-6, mlk-1, mpz-1, mrp-1, mxt-1, ncx-2, nep-2, nep-21, nhl-1, nhr-1, nhr-14, nhr-3, nhr-45, nlg-1, nrfl-1, nrx-1, oac-46, par-1, pat-12, pat-2, pde-4, pef-1,
pes-7, pitp-1, plc-1, plx-2, pqn-18, pqn-89, prmn-1, ptp-1, ptp-3, ras-1, rfip-1, rga-5, rhgf-1, rig-3, rig-6, rpm-1, rpy-1, rrc-1, saeg-1, sem-4, set-30, shn-1, slo-1, sma-9, snf-11,
soc-2, sorb-1, spv-1, sup-37, syd-1, syg-1, T13H5.1, T21B6.3, T23F2.2, T28D6.4, tag-278, tag-343, tax-6, tmc-2, tmem-24, tns-1, tpa-1, tps-1, tub-2, twk-8, uig-1, unc-1, unc-103, unc-112, unc-13,
unc-14, unc-16, unc-36, unc-43, unc-44, unc-49, unc-52, unc-53, unc-68, unc-70, unc-73, unc-82, unc-83, unc-9, unc-96, vab-10, W03G11.4, W05F2.4, W06H8.6, wdr-62, Y34B4A.4, Y64G10A.7, ZC190.4, zfh-2, zoo-1
